# MET activates PTK2 signaling

Organism: Homo sapiens
Source: miEAA, miRPathDB Reactome mature

microRNAs (10):
hsa-miR-29b-3p, hsa-miR-199a-3p, hsa-miR-6744-5p, hsa-miR-29c-3p, hsa-miR-144-5p, hsa-miR-29a-3p, hsa-miR-1255b-5p, hsa-miR-1255a, hsa-miR-135a-5p, hsa-miR-4506
